Organism: Xenopus laevis
Source: Xenbase phenotype annotations

Genes whose perturbation gives this phenotype (24):
- bmpr1a.L (bone morphogenetic protein receptor type 1A L homeolog): mRNA injection PMID:26244992; mRNA injection PMID:10549281
- bmpr1a.S (bone morphogenetic protein receptor type 1A S homeolog): mRNA injection PMID:26244992; mRNA injection PMID:10549281
- ccdc88c.L (coiled-coil domain containing 88C L homeolog): mRNA injection PMID:16026968
- ccdc88c.S (coiled-coil domain containing 88C S homeolog): mRNA injection PMID:16026968
- ctnnb1.L (catenin beta 1 L homeolog): mRNA injection PMID:22832275; mRNA injection PMID:25796573; mRNA injection PMID:25704511; 5 more
- ctnnb1.S (catenin beta 1 S homeolog): mRNA injection PMID:22832275; mRNA injection PMID:25796573; mRNA injection PMID:25704511; 4 more
- dvl1.L (dishevelled segment polarity protein 1 L homeolog): mRNA injection PMID:16026968
- dvl1.S (dishevelled segment polarity protein 1 S homeolog): mRNA injection PMID:16026968
- dvl2.L (dishevelled segment polarity protein 2 L homeolog): mRNA injection PMID:22832275
- dvl2.S (dishevelled segment polarity protein 2 S homeolog): mRNA injection PMID:22832275
- gdf1.S (growth differentiation factor 1 S homeolog): mRNA injection PMID:10549281
- nog.L (noggin L homeolog): mRNA injection PMID:26973133
- nog.S (noggin S homeolog): mRNA injection PMID:26973133
- sia1.L (siamois homeodomain 1 L homeolog): mRNA injection PMID:10549281; mRNA injection PMID:21295564
- sia2.S (siamois homeodomain 2 S homeolog): mRNA injection PMID:21295564
- smurf2.L (SMAD specific E3 ubiquitin protein ligase 2 L homeolog): mRNA injection PMID:22674516
- smurf2.S (SMAD specific E3 ubiquitin protein ligase 2 S homeolog): mRNA injection PMID:22674516
- wnt1.L (Wnt family member 1 L homeolog): mRNA injection PMID:25796573
- wnt1.S (Wnt family member 1 S homeolog): mRNA injection PMID:25796573
- wnt3.L (Wnt family member 3 L homeolog): mRNA injection PMID:34107975
- wnt3.S (Wnt family member 3 S homeolog): mRNA injection PMID:34107975
- wnt8a.L (Wnt family member 8A L homeolog): mRNA injection PMID:22832275; mRNA injection PMID:26244992; mRNA injection PMID:27147711; 5 more
- wnt8a.S (Wnt family member 8A S homeolog): mRNA injection PMID:22832275; mRNA injection PMID:26244992; mRNA injection PMID:27147711; 4 more
- xiap.L (X-linked inhibitor of apoptosis L homeolog): mRNA injection PMID:22304967

Phenotype: obsolete duplicated anterior-posterior axis
Identifier: XPO:0115824
